Organism: Homo sapiens
Source: Harmonizome dataset Pathway Commons Protein-Protein Interactions
Set type: interacting protein
Association: protein-protein associations from low-throughput or high-throughput protein-protein interaction data
Measurement: association by data aggregation

Genes (5):
MAP3K10, UBC, TP53, NAIP, NMT1

Gene list: HPCA
hippocalcin. The protein encoded by this gene is a member of neuron-specific calcium-binding proteins family found in the retina and brain. This protein is associated with the plasma membrane. It has similarities to proteins located in the photoreceptor cells that regulate photosignal transduction in a calcium-sensitive manner. This protein displays recoverin activity and a calcium-dependent inhibition of rhodopsin kinase. It is identical to the rat and mouse hippocalcin proteins and thought to play an important role in neurons of the central nervous system in a number of species. [provided by RefSeq, Jul 2008] (NCBI Entrez Gene Database, 3208)
Link: http://www.ncbi.nlm.nih.gov/gene/3208
